# Altenusin TTD 00001932

Organism: Homo sapiens
Source: Enrichr library DSigDB
Set type: genes related to a drug: targets, kinase assay hits, perturbation signatures and literature links
Resource: http://tanlab.ucdenver.edu/DSigDB/DSigDBv1.0/

Genes (16):
BAZ2B, CBFB, DRD1, EHMT2, GSTO1, KDM4A, KDM4E, MAPT, MCL1, POLB, POLH, PRMT1, PTGER2, RUNX1, SENP8, TDP1
